GO term: ligase regulator activity
Species: Mus musculus
Database: Gene Ontology annotations
Description: Binds to and modulates the activity of a ligase.
Identifier: GO:0055103
Parent terms: is a enzyme regulator activity
Child terms with annotated genes: ligase inhibitor activity (2); glutamate-cysteine ligase regulator activity (1)
Aspect: molecular function
Evidence codes: ISO sequence orthology

Genes annotated directly (1):
- Capn3 (calpain 3): enables, ISO

Further genes annotated to more specific terms (3):
- Cdkn2b (cyclin dependent kinase inhibitor 2B)
- Cdkn2a (cyclin dependent kinase inhibitor 2A)
- Gclm (glutamate-cysteine ligase, modifier subunit)
